Organism: Homo sapiens
Source: Enrichr library Rummagene transcription factors
Set type: gene sets mined from supplementary tables of open-access papers
Resource: https://rummagene.com/

Genes (23):
- ATXN3 (ataxin 3)
- BAP1 (BRCA1 associated deubiquitinase 1)
- CYLD (CYLD lysine 63 deubiquitinase)
- PSMD14 (proteasome 26S subunit, non-ATPase 14)
- TNFAIP3 (TNF alpha induced protein 3)
- USP1 (ubiquitin specific peptidase 1)
- USP10 (ubiquitin specific peptidase 10)
- USP11 (ubiquitin specific peptidase 11)
- USP12 (ubiquitin specific peptidase 12)
- USP13 (ubiquitin specific peptidase 13)
- USP14 (ubiquitin specific peptidase 14)
- USP18 (ubiquitin specific peptidase 18)
- USP22 (ubiquitin specific peptidase 22)
- USP30 (ubiquitin specific peptidase 30)
- USP33 (ubiquitin specific peptidase 33)
- USP36 (ubiquitin specific peptidase 36)
- USP4 (ubiquitin specific peptidase 4)
- USP41P (ubiquitin specific peptidase 41, pseudogene)
- USP7 (ubiquitin specific peptidase 7)
- USP8 (ubiquitin specific peptidase 8)
- USP9X (ubiquitin specific peptidase 9 X-linked)
- USPL1 (ubiquitin specific peptidase like 1)
- YOD1 (YOD1 deubiquitinase)

Gene list: PMC8834042-cells-11-00556.nxml--DUB ZUP1
Study: PMC8834042
